chromatin (GO:0000785)
Rattus norvegicus, miEAA, GO Annotations indirect mature

microRNAs (45):
- rno-let-7a-5p
- rno-miR-1-3p
- rno-miR-106b-5p
- rno-miR-124-3p
- rno-miR-132-3p
- rno-miR-133a-5p
- rno-miR-135a-5p
- rno-miR-138-5p
- rno-miR-140-5p
- rno-miR-141-3p
- rno-miR-145-5p
- rno-miR-146a-5p
- rno-miR-146b-5p
- rno-miR-16-5p
- rno-miR-17-5p
- rno-miR-181a-5p
- rno-miR-18a-5p
- rno-miR-192-5p
- rno-miR-19b-3p
- rno-miR-200a-3p
- rno-miR-200b-3p
- rno-miR-200c-3p
- rno-miR-206-3p
- rno-miR-21-5p
- rno-miR-215
- rno-miR-218a-5p
- rno-miR-25-3p
- rno-miR-27a-3p
- rno-miR-27b-3p
- rno-miR-29a-3p
- rno-miR-30a-5p
- rno-miR-30b-5p
- rno-miR-30c-5p
- rno-miR-31a-5p
- rno-miR-338-3p
- rno-miR-34a-5p
- rno-miR-429
- rno-miR-433-3p
- rno-miR-450a-5p
- rno-miR-503-5p
- rno-miR-7a-5p
- rno-miR-7b
- rno-miR-93-5p
- rno-miR-98-5p
- rno-miR-9a-5p
